Disease: Pancreatic Cyst
Species: Rattus norvegicus
Database: Rat Genome Database disease ontology annotations
Description: A true cyst of the PANCREAS, distinguished from the much more common PANCREATIC PSEUDOCYST by possessing a lining of mucous EPITHELIUM. Pancreatic cysts are categorized as congenital, retention, neoplastic, parasitic, enterogenous, or dermoid. Congenital cysts occur more frequently as solitary cysts but may be multiple. Retention cysts are gross enlargements of PANCREATIC DUCTS secondary to ductal obstruction. (From Bockus Gastroenterology, 4th ed, p4145)
Identifier: DOID:9006554
Synonyms: Pancreatic Cysts
Parent terms: is a pancreas disease; is a Cysts
Child terms with annotated genes: Meckel syndrome 7 (1)
Evidence codes: ISO sequence orthology

Genes annotated directly (5):
- Il1b (interleukin 1 beta): disease progression, ISO PMID:21266527
- Nf1 (neurofibromin 1): ISO from ClinVar PMID:11292340
- Pkd1 (polycystin 1, transient receptor potential channel interacting): ISO from ClinVar PMID:25741868
- Pkhd1 (PKHD1 ciliary IPT domain containing fibrocystin/polyductin): ISO PMID:17519956; ISO PMID:18202188
- Vhl (von Hippel-Lindau tumor suppressor): ISO from ClinVar PMID:25741868

Further genes annotated to more specific terms (1):
Nphp3
